Gene list: GOBP_NEGATIVE_REGULATION_OF_NUCLEOTIDE_METABOLIC_PROCESS
Species: Homo sapiens
Database: MSigDB 2026.2.Hs, GO biological process
Description: negative regulation of nucleotide metabolic process
Exact source: GO:0045980

Members (25):
- ACTN3 (actinin alpha 3)
- ALDOB (aldolase, fructose-bisphosphate B)
- ATP5IF1 (ATP synthase inhibitory factor subunit 1)
- CBFA2T3 (CBFA2/RUNX1 partner transcriptional co-repressor 3)
- FBP1 (fructose-bisphosphatase 1)
- FIS1 (fission, mitochondrial 1)
- FLCN (folliculin)
- GIT1 (GIT ArfGAP 1)
- HDAC4 (histone deacetylase 4)
- MIR675 (microRNA 675)
- NCOR1 (nuclear receptor corepressor 1)
- NUPR1 (nuclear protein 1, transcriptional regulator)
- PARP1 (poly(ADP-ribose) polymerase 1)
- PFKFB1 (6-phosphofructo-2-kinase/fructose-2,6-biphosphatase 1)
- PID1 (phosphotyrosine interaction domain containing 1)
- PPARA (peroxisome proliferator activated receptor alpha)
- PPP2CA (protein phosphatase 2 catalytic subunit alpha)
- PRKACA (protein kinase cAMP-activated catalytic subunit alpha)
- RD3 (RD3 regulator of GUCY2D)
- SIRT6 (sirtuin 6)
- STING1 (stimulator of interferon response cGAMP interactor 1)
- TIGAR (TP53 induced glycolysis regulatory phosphatase)
- TP53 (tumor protein p53)
- TRIM63 (tripartite motif containing 63)
- TSPO (translocator protein)
